Organism: Homo sapiens
Source: ChEA3 tissue library, urinary
Content: genes co-expressed with the factor in samples of this tissue

Co-expressed genes (300):
KIAA1586, SDAD1, CNOT7, ARL14EP, TOPORS, CAAP1, SLC39A10, FAM217B, PPIL4, ZNF281, NEDD1, XRN2, NUFIP1, RANBP6, MTNAP1, COMMD2, CCDC43, PWWP2A, MAK16, ASF1A, CEP57, ING3, RIOK2, NAA35, EIF3M,
ZFR, UTP23, TGS1, PRPF40A, KIF2A, HNRNPR, ANKRD49, SIKE1, MTF2, RPL5, GOPC, TFAM, ZFP1, SMC3, ZNF770, PUS3, PAK1IP1, POLR1F, RPF2, PSMC6, PHF6, ZNF449, DDX50, GSPT2, MACIR,
GMFB, TMTC3, RABEP1, THAP12, HEATR6, C5orf24, GTF2F2, YIPF5, KPNA3, EXOC5, UBTD2, HDAC2, SOCS4, DNAAF2, ZNF830, GAP43, EID1, C11orf58, NAP1L1, NOC3L, LRCH2, ZUP1, TGDS, PPP2R3C, ATF1,
SMARCAD1, SMARCE1, RBM27, SNX6, KLHL9, SRP72, WAPL, GPX8, SARNP, ALKBH8, FAM76B, SEPTIN7, PGBD1, MAP3K7, PPP4R2, MFAP1, ZBTB24, ADPRM, LTV1, YTHDF2, CCNJ, PHAX, BCAT1, MYEF2, KLHL23,
CDC40, TAF7, UBLCP1, PWP1, TMEM263, THAP1, KCNJ2, ZNF214, YAE1, UTP14C, PYGO1, ZBED8L, RARS2, GTPBP4, EEF1E1, CADM1, SPAST, RTRAF, RPAP3, ZNF644, RNF20, NRBF2, USP1, COIL, ZNF92,
BLOC1S5, ARMC1, CDC5L, SAR1A, RBM22, NKAPD1, TMX1, ZNF286A, AGTPBP1, SCFD1, KIFBP, DIMT1, IFT74, PGM3, CCDC112, SRFBP1, POLR2M, PLAC1, CRNKL1, RAD21, OLA1, COPS2, SMARCA1, STMN2, KIF3A,
SMAD5, CEP170, PRDX4, BBS10, LMAN1, MIS12, CHML, HAUS1, RLIG1, ABRAXAS2, HSBP1, AASDHPPT, SMARCA5, WDR43, SGCG, PPAT, SMNDC1, DCPH1, ASNSD1, RAP2A, ZNF35, TRMT5, CNIH1, BCLAF1, AGGF1,
CSTF2T, ABHD13, ACTR6, XRCC4, RIOK1, SRP19, WTAP, GOLT1B, IWS1, SRP54, COPB1, DNAJC25, SNW1, SLC35B4, VTA1, NIFK, HSDL1, PTPN11, RSL1D1, TIGD7, OLFM3, EXOSC9, CTCF, ZNF146, PAIP1,
SLC36A4, AGPAT5, SRSF12, TRMT10C, TDG, CCDC82, CBX1, SMIM10L1, LAMP5, RP11-305B6.1, FAF2, NOL11, C6orf118, SYNCRIP, NEUROD1, METAP2, ZCCHC10, LCA5, C14orf119, MED7, OSTC, HNRNPC, CWC27, KRR1, SLF1,
C6orf120, SLC16A1, RRP15, FBXO30, DBF4, CAMLG, PLEKHA8, MSH6, BOD1, DESI2, QKI, G3BP1, CBX3, WDCP, PDCL, KATNA1, RAMAC, XRCC5, OCA2, DDX20, KIF5B, DENR, C10orf88, PUS7, MSANTD3-TMEFF1,
NUDT21, SUPT16H, ZBTB26, EXTL2, C18orf54, NEUROG1, CHD1, GPC6, ARL5B, ENAH, ZNF582, GUCY1B1, PUM3, ZCRB1, ELAC1, ELMOD2, C1orf52, SET, AP1S2, SUB1, BRCC3, TRUB1, RNF8, ESD, EIF3E,
ARHGAP19-SLIT1, DCP2, APPL1, JADE3, SRSF3, RFC1, CWC22, LARS1, RPL17, GPR180, DCX, RARS1, TYW2, SINHCAF, NUP54, ZC3H15, UTP14A, LEO1, GNG3, CCT6A, PFDN4, ZNF280B, SSX2IP, PSMA3, FERMT2

Transcription factor: MSANTD4 (Myb/SANT DNA binding domain containing 4 with coiled-coils)
